# GO0020037 heme binding

Organism: Rattus norvegicus
Source: miEAA, miRWalk GO mature

microRNAs (7):
rno-let-7a-5p, rno-let-7d-5p, rno-let-7e, rno-let-7e-5p, rno-miR-126a-3p, rno-miR-126a-5p, rno-miR-494-3p
